congenital myasthenic syndrome 21
Homo sapiens, Alliance of Genome Resources disease annotations

A congenital myasthenic syndrome characterized by autosomal recessive inheritance of hypotonia, apneas, and feeding difficulties that has material basis in homozygous or compound heterozygous mutation in the SLC18A3 gene on chromosome 10q11.

Identifier: DOID:0110672
Synonyms: CMS21; congenital myasthenic syndrome 21, presynaptic; SLC18A3-RELATED CONDITION
Parent terms: is a autosomal recessive disease; is a congenital myasthenic syndrome
Evidence codes: IAGP association of genotype and phenotype

Associated genes (1):
- SLC18A3 (solute carrier family 18 member A3): implicated, IAGP
